negative regulation of Wnt protein secretion
Macaca mulatta, Gene Ontology annotations

Any process that stops, prevents, or reduces the frequency, rate or extent of the controlled release of a Wnt protein from a cell.

Identifier: GO:0061358
Parent terms: is a negative regulation of cell communication; is a negative regulation of signaling; is a negative regulation of protein secretion; is a regulation of Wnt protein secretion
Regulates: negatively regulates Wnt protein secretion
Aspect: biological process
Evidence codes: IEA electronic annotation; ISS sequence or structural similarity

Genes annotated directly (1):
- OPRM1 (opioid receptor mu 1): involved in, IEA; ISS
